Organism: Mus musculus
Source: miEAA, MNDR mature

microRNAs (20):
mmu-miR-411-5p, mmu-miR-374b-5p, mmu-miR-182-5p, mmu-miR-196b-5p, mmu-miR-880-3p, mmu-miR-295-3p, mmu-miR-27a-3p, mmu-miR-503-5p, mmu-miR-125b-1-3p, mmu-miR-30c-5p, mmu-miR-218-5p, mmu-miR-101a-3p, mmu-miR-335-5p, mmu-miR-872-5p, mmu-miR-155-5p, mmu-miR-9-5p, mmu-miR-196a-5p, mmu-miR-16-5p, mmu-miR-199a-5p, mmu-miR-32-5p

microRNA set: galactosemia
